autosomal recessive nonsyndromic deafness 103
Homo sapiens, Alliance of Genome Resources disease annotations

An autosomal recessive nonsyndromic deafness that has material basis in mutation in the CLIC5 gene on chromosome 6p21.

Identifier: DOID:0110464
Synonyms: autosomal recessive deafness 103; AUTOSOMAL RECESSIVE NONSYNDROMIC HEARING LOSS 103; DEAFNESS, AUTOSOMAL RECESSIVE 103; DFNB103
Parent terms: is a autosomal recessive nonsyndromic deafness
Evidence codes: IAGP association of genotype and phenotype

Associated genes (1):
- CLIC5 (CLIC family member 5): implicated, IAGP
